Organism: Danio rerio
Source: FishEnrichr library GO Biological Process GeneRIF Predicted zscore
Set type: genes predicted for the term from their co-expression with genes already linked to it

Genes (69):
cd36, epas1b, kidins220b, mylpfa, pmelb, six7, sox5, foxo4, tfap2a, nr2f2, macf1a, smyhc1, lgr4, sptan1, ncam1a, col4a6, cep290, dyrk2, notch3, nrl, thrb, otx2b, scinla, unc119a1, rbp3,
ncor1, kitlga, stra6, myo1b, col18a1a, col4a5, lhx4, sox4a, myo18aa, frem3, opn1lw1, rho, pde6c, fgfr2, elovl4b, fabp1b.1, inab, fezf2, grk3, gatd3l, vsx2, vsx1, six3b, fscn2b, kita,
ndrg1b, robo2, atp2a1, opn4.1, cacna1aa, lrp2a, atp1a2a, scn1ba, crb1, slc6a9, hs3st3l, plxna2, itgb8, cyp3a65, sox9a, diaph2, tbx2b, prnpa, smyd1a

Gene set: optic nerve morphogenesis (GO:0021631)
